spherical high-density lipoprotein particle
Mus musculus, Gene Ontology annotations

A mature high-density lipoprotein (HDL) particle, converted from discoidal HDL particles following the esterification of cholesterol in the particle by phosphatidylcholine-sterol O-acyltransferase (lecithin cholesterol acyltransferase; LCAT).

Identifier: GO:0034366
Synonyms: mature HDL; mature high-density lipoprotein particle; spherical HDL
Parent terms: is a high-density lipoprotein particle
Aspect: cellular component
Evidence codes: IBA biological aspect of ancestor; IEA electronic annotation; ISO sequence orthology; ISS sequence or structural similarity

Genes annotated directly (8):
- Apoa1 (apolipoprotein A-I): part of, IEA; ISO
- Apoa2 (apolipoprotein A-II): part of, IBA; IEA; ISO
- Apoc2 (apolipoprotein C2): part of, IBA; IEA; ISO
- Apoc3 (apolipoprotein C-III): part of, IBA; ISO
- Apom (apolipoprotein M): part of, IEA; ISO
- Clu (clusterin): part of, ISS; IEA; ISO
- Hp (haptoglobin): part of, ISO
- Pon1 (paraoxonase 1): part of, IEA; ISO
